Organism: Homo sapiens
Source: Enrichr library GO Biological Process 2026
Set type: genes annotated to a Gene Ontology biological process
Resource: http://www.geneontology.org/

Genes (205):
FXR2, LSM14A, FOXO3, MTG2, SAMD4A, PKP3, NSUN5, EIF2S3, EIF2A, DDX25, EIF4G3, RACK1, CALR, IL6, ELP5, GUF1, METTL3, EIF5B, DAPK1, CSNK2A1, MIF4GD, EIF6, DDX1, IMPACT, AGO2,
MRPL1, EIF3B, DHFR, POLDIP3, TRIM71, OGT, EPRS1, SHMT1, TCOF1, PRKDC, PATL2, OTUD6B, PAIP2, ATXN2, ERBB2, KRT13, TIA1, NOLC1, ZCCHC4, METTL5, MRPL13, YBX2, OGFOD1, NAT10, NANOS2,
RPS27L, NANOS1, ZNF540, QTGAL, NANOS3, MRPL4, MSI1, MALSU1, DAPK3, PCIF1, SHFL, TRAP1, EIF1, EIF4H, GIGYF2, NCBP2, TOB1, IGF2BP2, YTHDF1, EIF4E, PUM3, ELAVL1, EIF4E2, METAP2, PAIP2B,
PAIP1, EIF2AK1, CAPRIN1, EIF2S1, SYNCRIP, CYFIP1, PLXNB2, PLD1, GZMB, FXR1, PRG3, ILF3, BZW2, GSPT1, BTG2, RPS6KB1, ZAR1L, EIF4ENIF1, ALKBH5, ENC1, NIBAN1, EIF4B, ALKBH1, PRMT1, BCL3,
CNOT10, EIF2AK2, APP, THBS1, UPF3A, YBX1, EEF2, CIRBP, GAPDH, RPS4X, EIF3C, PYM1, PUS7, ELP6, CTIF, RPL13A, CNOT1, GRB7, ZAR1, NSUN3, YTHDF3, CSDE1, QTMAN, IGF2BP1, IGFBP5,
EIF2B2, BZW1, EPHA4, DDX3X, RIDA, RNF139, QKI, EIF4G1, WT1, EIF4A3, EIF4EBP1, NCBP1, SSB, RPL26, EIF3H, RBM4B, ELP4, DDX6, RPS6KA3, DHX9, MSI2, LIN28A, DUS3L, ETF1, MTG1,
UPF1, ELP2, RPS3, MTPN, HELZ, UPF3B, ELP3, NUCLEOLIN, EIF2AK3, PASK, LARP4B, MTOR, CD28, RPS6KA1, CPEB3, LRPPRC, LARP1B, GCN1, RBM3, GEMIN5, TENT5B, RBM4, LARP4, MAPKAPK5, EIF4G2,
DHX36, METTL18, EIF4A2, FMR1, EIF2S2, LARP1, ABCF1, PABPC1L, EIF5, ZNF385A, PRKCH, SHMT2, HSPB1, EIF2AK4, HNRNPD, EIF1B, KLHL25, PPP1R15A, METAP1, PRR16, SERBP1, CNOT9, EIF2B4, IGF2BP3, METTL14,
ELP1, IFRD2, TYMS, RPL5, EIF3E

Gene list: Regulation of Translation (GO:0006417)
